Relations of Homo sapiens INSC in curated interaction databases, through Pathway Commons

INSC interacts with A2ML1 (BioGRID) [PMID 33961781]; CCDC187 (BioGRID) [PMID 32296183]; DNAJC1 (BioGRID) [PMID 33961781]; ENPP1 (BioGRID) [PMID 33961781]; GEM (IntAct/BioGRID) [PMID 32296183]; GPANK1 (IntAct/BioGRID) [PMID 32296183]; GPSM1 (BioGRID/HPRD) [PMID 16458856, 33961781]; GPSM2 (IntAct/BioGRID/HPRD) [PMID 16458856, 32296183, 33961781]; HAUS5 (BioGRID) [PMID 33961781]; KDM5C (BioGRID) [PMID 33961781]; LCN2 (BioGRID) [PMID 33961781]; LHX3 (IntAct/BioGRID) [PMID 32296183]; LNX1 (BioGRID) [PMID 22889411]; MAVS (BioGRID) [PMID 33961781]; MUL1 (BioGRID) [PMID 33961781]; OCIAD1 (BioGRID) [PMID 33961781]; PARD3 (HPRD) [PMID 16458856]; PARD3B (HPRD) [PMID 16458856]; PKHD1 (HPRD) [PMID 16458856]; PRR35 (IntAct/BioGRID) [PMID 32296183]; RAP1A (BioGRID) [PMID 33961781]; RUSC1 (IntAct/BioGRID) [PMID 32296183]; SERPINB4 (BioGRID) [PMID 33961781]; SMARCD1 (IntAct/BioGRID) [PMID 32296183]; SORBS3 (IntAct/BioGRID) [PMID 32296183].
INSC interacts with TEKT3 (IntAct/BioGRID) [PMID 32296183]; TRIM65 (BioGRID) [PMID 33961781]; TTC23 (IntAct/BioGRID) [PMID 32296183]; USP54 (IntAct/BioGRID) [PMID 32296183]; ZNF587 (IntAct/BioGRID) [PMID 32296183].
INSC is in a complex with GPSM2 (CORUM) [PMID 16458856]; PARD3 (CORUM) [PMID 16458856].